GO term: cellular response to steroid hormone stimulus
Species: Candida tropicalis MYA-3404
Database: Gene Ontology annotations
Description: Any process that results in a change in state or activity of a cell (in terms of movement, secretion, enzyme production, gene expression, etc.) as a result of a steroid hormone stimulus.
Identifier: GO:0071383
Parent terms: is a cellular response to hormone stimulus; is a response to steroid hormone; is a cellular response to lipid
Child terms with annotated genes: steroid hormone receptor signaling pathway (1)
Aspect: biological process
Evidence codes: IEA electronic annotation

Genes annotated directly (2):
- CTRG_02606 (pleiotropic drug resistance family ABC transporter): acts upstream of or within, IEA
- CTRG_02336 (multidrug resistance protein CDR1): acts upstream of or within, IEA

Further genes annotated to more specific terms (1):
HSP90
